Organism: Homo sapiens
Source: TFLink, small-scale evidence

Targets (33):
- AHR (aryl hydrocarbon receptor): chromatin immunoprecipitation assay, inferred by curator [GTRD, TRED]; PMID 27924024, 17202159
- ANKRD1 (ankyrin repeat domain 1): chromatin immunoprecipitation assay, inferred by curator [GTRD, TRED]; PMID 27924024, 17202159
- APOB (apolipoprotein B): inferred by curator [TRED]; PMID 17202159
- BAMBI (BMP and activin membrane bound inhibitor): chromatin immunoprecipitation assay, inferred by curator [GTRD, ReMap, TRED]; PMID 29126285, 27924024, 17202159
- CDKN1A (cyclin dependent kinase inhibitor 1A): chromatin immunoprecipitation assay, inferred by curator [GTRD, TFactS_via_DoRothea, TRED]; PMID 17202159, 22761861, 27924024, 11786386
- CDKN2B (cyclin dependent kinase inhibitor 2B): inferred by curator [TRED]; PMID 17202159
- COL1A1 (collagen type I alpha 1 chain): chromatin immunoprecipitation assay, inferred by curator [GTRD, TRED]; PMID 27924024, 17202159
- COL3A1 (collagen type III alpha 1 chain): inferred by curator [TRED]; PMID 17202159
- CXCL2 (C-X-C motif chemokine ligand 2): chromatin immunoprecipitation assay, inferred by curator [GTRD, ReMap, TRRUST]; PMID 29087512, 29126285, 27924024, 17363596
- EDN1 (endothelin 1): chromatin immunoprecipitation assay, inferred by curator [GTRD, ReMap, TRED]; PMID 29126285, 27924024, 17202159
- EHHADH (enoyl-CoA hydratase and 3-hydroxyacyl CoA dehydrogenase): inferred by curator [TRED]; PMID 17202159
- FLNA (filamin A): chromatin immunoprecipitation assay, inferred by curator [GTRD, TRED]; PMID 27924024, 17202159
- GADD45B (growth arrest and DNA damage inducible beta): chromatin immunoprecipitation assay, inferred by curator [GTRD, ReMap, TFactS_via_DoRothea]; PMID 22761861, 29126285, 27924024, 16144844
- GDF15 (growth differentiation factor 15): chromatin immunoprecipitation assay, inferred by curator [GTRD, ReMap, TRED]; PMID 29126285, 27924024, 17202159
- GNRHR (gonadotropin releasing hormone receptor): inferred by curator [TRED]; PMID 17202159
- HEY1 (hes related family bHLH transcription factor with YRPW motif 1): chromatin immunoprecipitation assay, inferred by curator [GTRD, ReMap, TFactS_via_DoRothea]; PMID 22761861, 29126285, 27924024, 14739937
- IBSP (integrin binding sialoprotein): inferred by curator [TRRUST]; PMID 23485603, 29087512
- ID2 (inhibitor of DNA binding 2): chromatin immunoprecipitation assay, inferred by curator [GTRD, ReMap, TRED]; PMID 29126285, 27924024, 17202159
- ID3 (inhibitor of DNA binding 3): chromatin immunoprecipitation assay, inferred by curator [GTRD, KEGG_via_DoRothEA, ReMap, TFactS_via_DoRothea, TRED]; PMID 29126285, 27899662, 22761861, 27924024, 21056086, 17202159
- IGFBP3 (insulin like growth factor binding protein 3): chromatin immunoprecipitation assay, inferred by curator [GTRD, ReMap, TRED]; PMID 29126285, 27924024, 17202159
- LBP (lipopolysaccharide binding protein): inferred by curator [TRED]; PMID 17202159
- NKX2-5 (NK2 homeobox 5): chromatin immunoprecipitation assay, inferred by curator [GTRD, TRED]; PMID 27924024, 17202159
- PDGFC (platelet derived growth factor C): chromatin immunoprecipitation assay, inferred by curator [GTRD, TRED]; PMID 27924024, 17202159
- RNF111 (ring finger protein 111): chromatin immunoprecipitation assay, inferred by curator [GTRD, TRED]; PMID 27924024, 17202159
- SERPINE1 (serpin family E member 1): chromatin immunoprecipitation assay, inferred by curator [GTRD, ReMap, TRED]; PMID 29126285, 27924024, 17202159
- SMAD6 (SMAD family member 6): chromatin immunoprecipitation assay, inferred by curator [GTRD, ReMap, TRED]; PMID 29126285, 27924024, 17202159
- SNIP1 (Smad nuclear interacting protein 1): chromatin immunoprecipitation assay, inferred by curator [GTRD, ReMap, TRED]; PMID 29126285, 27924024, 17202159
- SPP1 (secreted phosphoprotein 1): chromatin immunoprecipitation assay, inferred by curator [GTRD, ReMap, TFactS_via_DoRothea, TRED]; PMID 21467818, 29126285, 22761861, 27924024, 20965237, 21276840 and 1 more
- TGFBI (transforming growth factor beta induced): chromatin immunoprecipitation assay, inferred by curator [GTRD, TRED]; PMID 27924024, 17202159
- TIMP1 (TIMP metallopeptidase inhibitor 1): chromatin immunoprecipitation assay, inferred by curator [GTRD, ReMap, TRED]; PMID 29126285, 27924024, 17202159
- TNFRSF11B (TNF receptor superfamily member 11b): chromatin immunoprecipitation assay, inferred by curator [GTRD, TRED, TRRUST]; PMID 17202159, 29087512, 11139569, 27924024
- ZEB1 (zinc finger E-box binding homeobox 1): chromatin immunoprecipitation assay, inferred by curator [GTRD, TRED]; PMID 27924024, 17202159
- ZEB2 (zinc finger E-box binding homeobox 2): chromatin immunoprecipitation assay, inferred by curator [GTRD, ReMap, TRED]; PMID 29126285, 27924024, 17202159

Transcription factor: SMAD1 (SMAD family member 1)
